microRNA set: transcription by RNA polymerase III (GO:0006383)
Species: Mus musculus
Database: miEAA, GO Annotations indirect mature

microRNAs (23):
- mmu-miR-466q
- mmu-miR-541-5p
- mmu-miR-3089-5p
- mmu-miR-3082-5p
- mmu-miR-223-3p
- mmu-miR-665-3p
- mmu-miR-3470a
- mmu-miR-759
- mmu-miR-804
- mmu-miR-669c-3p
- mmu-miR-7013-3p
- mmu-miR-706
- mmu-miR-7055-3p
- mmu-miR-5135
- mmu-miR-298-5p
- mmu-miR-709
- mmu-miR-876-5p
- mmu-miR-466f-3p
- mmu-miR-3075-5p
- mmu-let-7b-5p
- mmu-miR-1199-5p
- mmu-miR-1195
- mmu-miR-467f
